Organism: Escherichia coli K-12
Source: Gene Ontology annotations
Aspect: molecular function
Evidence codes: IBA biological aspect of ancestor; IDA direct assay; IEA electronic annotation

Genes annotated directly (1):
- yfhM (alpha2-macroglobulin): enables, IDA PMID:18697741; IDA PMID:26100869; IEA; IBA

Further genes annotated to more specific terms (1):
eco

GO term: endopeptidase inhibitor activity
Binds to and stops, prevents or reduces the activity of an endopeptidase.
Identifier: GO:0004866
Parent terms: is a peptidase inhibitor activity; is a endopeptidase regulator activity
Child terms with annotated genes: serine-type endopeptidase inhibitor activity (1)
